TG(22:6(4Z,7Z,10Z,13Z,16Z,19Z)/22:4(7Z,10Z,13Z,16Z)/o-18:0)
Homo sapiens, Harmonizome dataset HMDB Metabolites of Enzymes

Link: http://www.hmdb.ca/metabolites/HMDB55936
Set type: metabolite
Association: protein-metabolite associations by manual literature curation
Measurement: association by literature curation

Genes (34):
PNLIPRP2 APOB PNLIPRP1 MTTP MOGAT2 LIPF APOE DGAT2 CPT1A MGLL PNPLA3 APOA4 APOA5 CD36 LIPC LIPA PNPLA4 SLC27A1 P4HB CEL CPT1B MOGAT1 LIPG APOA1 CETP
PLB1 APOC3 CPT2 DGAT1 LPL LIPE CES1 MOGAT3 PNLIP
